Organism: Homo sapiens
Source: miEAA, GO Annotations indirect mature

microRNAs (12):
- hsa-miR-192-5p
- hsa-miR-208a-3p
- hsa-miR-208b-3p
- hsa-miR-215-5p
- hsa-miR-26b-5p
- hsa-miR-335-5p
- hsa-miR-3617-5p
- hsa-miR-3658
- hsa-miR-4282
- hsa-miR-499a-5p
- hsa-miR-641
- hsa-miR-7856-5p

microRNA set: eiF2alpha phosphorylation in response to endoplasmic reticulum stress (GO:0036492)
